GO term: galectin complex
Species: Mus musculus
Database: Gene Ontology annotations
Description: A homodimeric protein complex that is capable of binding a range of carbohydrates and is involved in anti-inflammatory and pro-apoptotic processes.
Identifier: GO:1990724
Parent terms: is a protein complex involved in cell-cell adhesion
Aspect: cellular component
Evidence codes: IEA electronic annotation; ISO sequence orthology

Genes annotated directly (2):
- Lgals2 (lectin, galactose-binding, soluble 2): part of, IEA; ISO
- Lgals1 (lectin, galactose binding, soluble 1): part of, IEA; ISO
